# t-circle formation

Organism: Xenopus laevis
Source: Gene Ontology annotations
Aspect: biological process
Evidence codes: IEA electronic annotation

A telomere maintenance process that results in the formation of a telomeric circle, or t-circle. A t-circle is an extrachromosomal duplex or single-stranded circular DNA molecule composed of t-arrays. T-circles are involved in the control of telomere length via alternative-lengthening of telomeres (ALT) pathway and telomere rapid deletion (TRD).

Genes annotated directly (2):
- slx1a.L (SLX1 homolog A, structure-specific endonuclease subunit L homeolog): acts upstream of or within, IEA
- slx4.L (SLX4 structure-specific endonuclease subunit L homeolog): acts upstream of or within, IEA

Identifier: GO:0090656
Synonyms: telomeric circle formation
Parent terms: is a formation of extrachromosomal circular DNA; part of telomere maintenance via telomere trimming
